FK506 binding
Sus scrofa, Gene Ontology annotations

Binding to a 23-membered macrolide lactone FK506.

Identifier: GO:0005528
Parent terms: is a macrolide binding
Aspect: molecular function
Evidence codes: IEA electronic annotation

Genes annotated directly (1):
- FKBP1B (FKBP prolyl isomerase 1B): enables, IEA
